Organism: Mus musculus
Source: Alliance of Genome Resources disease annotations
Evidence codes: IEA electronic annotation

Associated genes (1):
- Gosr2 (golgi SNAP receptor complex member 2): implicated via orthology, IEA based on BOS1 (Sce), GOSR2 (Hsa)

Disease: progressive myoclonus epilepsy 6
A progressive myoclonus epilepsy characterized by onset of ataxia in the first years of life, followed by action myoclonus and seizures later in childhood, and loss of independent ambulation in the second decade that has material basis in homozygous or compound heterozygous mutation in the GOSR2 gene on chromosome 17q21.32.
Identifier: DOID:0111449
Synonyms: EPM6; GOSR2-related progressive myoclonus ataxia; North Sea progressive myoclonus epilepsy; PME type 6; progressive myoclonic epilepsy 6; PROGRESSIVE MYOCLONIC EPILEPSY TYPE 6
Parent terms: is a autosomal recessive disease; is a progressive myoclonus epilepsy
